Organism: Homo sapiens
Source: Harmonizome dataset HMDB Metabolites of Enzymes
Set type: metabolite
Association: protein-metabolite associations by manual literature curation
Measurement: association by literature curation

Genes (34):
- MTTP (microsomal triglyceride transfer protein)
- MOGAT2 (monoacylglycerol O-acyltransferase 2)
- CPT2 (carnitine palmitoyltransferase 2)
- APOE (apolipoprotein E)
- MOGAT1 (monoacylglycerol O-acyltransferase 1)
- LIPF (lipase F, gastric type)
- PNPLA4 (patatin like domain 4, phospholipase and triacylglycerol lipase)
- APOA1 (apolipoprotein A1)
- CETP (cholesteryl ester transfer protein)
- P4HB (prolyl 4-hydroxylase subunit beta)
- CES1 (carboxylesterase 1)
- LIPA (lipase A, lysosomal acid type)
- PNLIPRP2 (pancreatic lipase related protein 2 (gene/pseudogene))
- SLC27A1 (solute carrier family 27 member 1)
- APOA5 (apolipoprotein A5)
- MGLL (monoglyceride lipase)
- CEL (carboxyl ester lipase)
- LIPG (lipase G, endothelial type)
- LIPC (lipase C, hepatic type)
- CD36 (CD36 molecule (CD36 blood group))
- PNPLA3 (patatin like domain 3, 1-acylglycerol-3-phosphate O-acyltransferase)
- LIPE (lipase E, hormone sensitive type)
- APOA4 (apolipoprotein A4)
- DGAT2 (diacylglycerol O-acyltransferase 2)
- PNLIPRP1 (pancreatic lipase related protein 1)
- APOB (apolipoprotein B)
- CPT1A (carnitine palmitoyltransferase 1A)
- DGAT1 (diacylglycerol O-acyltransferase 1)
- CPT1B (carnitine palmitoyltransferase 1B)
- PNLIP (pancreatic lipase)
- LPL (lipoprotein lipase)
- APOC3 (apolipoprotein C3)
- MOGAT3 (monoacylglycerol O-acyltransferase 3)
- PLB1 (phospholipase B1)

Gene set: TG(20:2n6/22:5(7Z,10Z,13Z,16Z,19Z)/22:5(4Z,7Z,10Z,13Z,16Z))
Link: http://www.hmdb.ca/metabolites/HMDB53620
